# IGFBP like

Organism: Homo sapiens
Source: Enrichr library Pfam InterPro Domains
Set type: genes whose proteins contain a domain or belong to a family
Resource: ftp://ftp.ebi.ac.uk/pub/databases/interpro/

Genes (13):
ESM1, CCN1, IGFBP2, IGFBP1, IGFBP4, IGFBP5, CCN4, IGFBP6, CCN5, IPR000867, CCN6, CCN3, IGFBP3
